# aspergillosis

Organism: Homo sapiens
Source: Harmonizome dataset DISEASES Text-mining Gene-Disease Association Evidence Scores
Set type: disease
Association: gene-disease associations from automated text-mining of biomedical literature
Measurement: association by text-mining

An opportunistic mycosis that involves a spectrum of diseases of humans and animals caused by members of the genus Aspergillus infecting lungs, brain, kidney,heart, bone, eyes, sinuses, skin and gastrointestinal tract. It is a serious illnesses in people with a weakened immune system. (Human Disease Ontology, DOID_13564)

Genes (212):
FLNC, IFNG, HHAT, CD4, CYP2C19, SFTPA2, CD79A, SYPL1, CFTR, LAMB4, SFTPA1, DECR1, PLA2G2C, PLB1, TLR4, CSF2, TLR2, CD209, CLEC6A, CCL17, CAT, TLR9, FXYD5, CXCL2, POTEF,
NPTN, TRIM37, EPX, TNF, IL10, CALM3, CALM2, NKX6-2, CALM1, CD52, IL4, HSP90AA1, SFTPD, CCL20, CDCA3, PPIG, CRHR1, MBL2, CCL3, CACNA1B, LRBA, CRP, WDR76, HCCAT5, ARAF,
HLA-C, ATF7, ZC3HC1, RPTOR, TLR6, PES1, CD86, ZFP64, PLA2G4C, RASA1, FGGY, MYD88, CD99, NUDC, CABIN1, ALPG, ALPP, ALPL, TNFRSF1B, DERA, CYP2C9, NUTF2, LAMP2, TSR1, TYROBP,
PPP6R2, TLR3, MSMO1, PLA2G5, PHKB, IRAK2, CPE, IL4R, RPL3, LAMB1, YAP1, IL17A, IDO1, CD34, GCDH, GOT1, FCN1, CD83, CCL22, BBS9, CLEC7A, SLC1A5, SYK, CDK13, GOT2,
IL11, LIN7A, CYP3A4, MPO, FBXL20, CYBB, MICA, LAMP1, YBX3, CCL2, PDC, TNFSF4, NELFCD, BANF1, CD40LG, LRRC38, SOD2, IL5, CXXC5, CCL13, CD63, MLLT10, GANC, IL10RB, VAV1,
ALB, ATP12A, ATP4A, IGLV9-49, IL27, NCF2, IL1B, SQLE, SIGIRR, LACTB, GIPC1, ARG1, RASD1, DNASE1, AJAP1, SMUG1, CXCL8, F12, PLA2G2D, POMC, ELANE, EIF2AK4, RNASE3, TSPO, CCR7,
EIF2S1, TLR1, TLR5, HDAC11, PGM3, SERPINA4, PRDX5, MDH2, CUTA, APCS, NAAA, ITGAM, HIF3A, IL2, CDC37, MDH1, CHIT1, SALL1, RETNLB, MS4A2, RNASEH2A, AGAP3, CD1C, CTSE, DOCK8,
PPT1, METAP2, KLF10, CARD9, DCLRE1C, MECOM, TAF8, OR6B2, MITF, SLCO1B3, ARHGDIA, MID2, MERTK, ALOX15, IL12B, CXCL10, CXCL1, FN1, CNOT2, TG, HLA-DQB3, IL23A, CCR3, CCR8, SLC7A11,
PDCL, WNT10A, SLC11A2, CARS1, TKT, CCR2, F3, CANX, CD276, SLCO1B1, ERN1, CCL19
